Organism: Mus musculus
Source: miEAA, GO Annotations indirect mature

microRNAs (6):
mmu-miR-124-5p, mmu-miR-136-5p, mmu-miR-181a-5p, mmu-miR-466q, mmu-miR-5126, mmu-miR-541-5p

microRNA set: ribonuclease III activity (GO:0004525)
